Organism: Homo sapiens
Source: Orphanet rare diseases and associated genes

Associated genes (1):
- ALX4 (ALX homeobox 4): disease-causing germline mutation(s), PMID:23401352

Disease: Frontonasal dysplasia-alopecia-genital anomalies syndrome
A rare, genetic, frontonasal dysplasia characterized by coronal craniosynostosis, large skull defect with aplasia of ethmoid and nasal bones, hypertelorism, severely depressed nasal bridge and bifid nasal tip in association with total alopecia and hypogonadism. Intellectual disability is mild to moderate.
Identifier: ORPHA:228390
Parent terms: is a Frontonasal dysplasia; is a Multiple congenital anomalies/dysmorphic syndrome-intellectual disability; is a Genetic alopecia; is a Genetic multiple congenital anomalies/dysmorphic syndrome-intellectual disability; is a Syndromic genetic disorder with strabismus; is a Alopecia; is a Syndromic disorder with strabismus
